IFT-A complex
Homo sapiens, HGNC gene groups

Intraflagellar transport (IFT)-A and -B complexes mediate retrograde and anterograde ciliary protein trafficking, respectively. The IFT-A complex is divided into a core subcomplex, composed of IFT122/IFT140/IFT144, which is associated with TULP3, and a peripheral subcomplex, composed of IFT43/IFT121/IFT139, where IFT139 is most distally located. References: PMID:30659111, PMID:27932497.

Identifier: HGNC group 1978
Parent terms: subgroup of Intraflagellar transport complexes

Members (7):
IFT122, IFT140, IFT43, TTC21A, TTC21B, WDR19, WDR35
